Organism: Schizosaccharomyces pombe
Source: PomBase single-locus phenotype annotations

Genes whose perturbation gives this phenotype (5):
- cdc13 (G2/M B-type cyclin Cdc13): cdc13delta (deletion, Enzyme assay data) PMID:2665944
- cdc16 (two-component GAP Cdc16): cdc16-116 (amino_acid_mutation, Not assayed or wild type, Enzyme assay data) PMID:20805322
- cdc7 (serine/threonine protein kinase SIN pathway Cdc7): cdc7-24 (unknown, Not assayed or wild type, Enzyme assay data) PMID:16096637; cdc7-24 (unknown, Not assayed or wild type, Enzyme assay data) PMID:20805322
- cut12 (protein Cut12): cut12-T75A (amino_acid_mutation, Not assayed or wild type, Enzyme assay data) PMID:23333317; cut12-T78A (amino_acid_mutation, Not assayed or wild type, Enzyme assay data) PMID:23333317; cut12-T75A,T78A (amino_acid_mutation, Not assayed or wild type, Enzyme assay data) PMID:23333317
- sid1 (PAK-like GC kinase Sid1): sid1-239 (amino_acid_mutation, Not assayed or wild type, Enzyme assay data) PMID:16096637

Further genes annotated to more specific terms (6):
- cdc10 (DNA-binding transcription factor, MBF transcription factor complex subunit Cdc10)
- cdc2 (cyclin-dependent protein kinase Cdk1/Cdc2)
- clp1 (Cdc14 family protein phosphatase Clp1)
- mus81 (Holliday junction resolvase subunit Mus81)
- rad3 (ATR checkpoint kinase Rad3)
- rum1 (CDK inhibitor Rum1)

Phenotype: decreased protein kinase activity during mitotic interphase
A molecular function phenotype in which the observed rate of a protein kinase activity is decreased during interphase of the mitotic cell cycle.
Identifier: FYPO:0003331
Synonyms: reduced protein kinase activity during mitotic interphase
Parent terms: is a decreased protein kinase activity
Child terms with annotated genes: decreased protein kinase activity during mitotic G2 phase (3); decreased protein kinase activity during mitotic S phase (2); decreased protein kinase activity during mitotic G1 phase (1)
